Cell type: Bipolar cell, Retina
Species: Mus musculus
Database: CellMarker 2.0
Cell Ontology: CL:0000752
Papers: Scalable analysis of cell-type composition from single-cell transcriptomics using deep recurrent learning. Nature methods 2019 (PMID 30886411) | Reactive microglia and IL1β/IL-1R1-signaling mediate neuroprotection in excitotoxin-damaged mouse retina. Journal of neuroinflammation 2019 (PMID 31170999) | Clarin-1 expression in adult mouse and human retina highlights a role of Müller glia in Usher syndrome. The Journal of pathology 2019 (PMID 31625146) | Nanoprotection Against Retinal Pigment Epithelium Degeneration via Ferroptosis Inhibition. Small methods 2021 (PMID 34928015)
Tissue: Retina
Condition: normal

Marker genes (4):
- Vsx2 (visual system homeobox 2): experiment (PMID 30886411, 31170999, 31625146)
- Grik1 (glutamate receptor, ionotropic, kainate 1): experiment (PMID 31170999, 31625146)
- PKC-α: experiment (PMID 34928015)
- Grm6 (glutamate receptor, metabotropic 6): experiment (PMID 31170999, 31625146)
